# ZBTB44

Organism: Homo sapiens
Source: miEAA, NPInter mature

microRNAs (6):
- hsa-miR-18a-3p
- hsa-miR-744-3p
- hsa-miR-652-3p
- hsa-miR-4735-3p
- hsa-miR-18b-3p
- hsa-miR-106a-3p
